Transcription factor: EED (embryonic ectoderm development) (part 2 of 4)
Species: Homo sapiens
Database: TFLink, small- and large-scale evidence

Targets, continued:
EEF1AKMT4 EEF1AKMT4-ECE2 EEF1B2 EEF1D EEF1E1 EEF1E1-BLOC1S5 EEF1G EEF2 EEF2K EEF2KMT EEFSEC EEIG2 EEPD1 EFCAB10 EFCAB11 EFCAB14 EFCAB5 EFCAB6 EFCAB7 EFCC1 EFEMP2 EFHB EFHC1 EFHD1 EFL1
EFNA1 EFNA2 EFNA3 EFNA4 EFNA5 EFNB1 EFNB2 EFNB3 EFR3A EFR3B EFTUD2 EGFL8 EGFLAM EGFR EGLN1 EGLN2 EGLN3 EGR1 EGR3 EGR4 EHBP1 EHBP1L1 EHD1 EHD3 EHD4
EHF EHHADH EHMT1 EHMT2 EI24 EID1 EID2 EID2B EIF1 EIF1AD EIF1AY EIF1B EIF2A EIF2AK1 EIF2AK2 EIF2AK3 EIF2AK4 EIF2B1 EIF2B2 EIF2B3 EIF2B4 EIF2B5 EIF2D EIF2S1 EIF2S3
EIF3A EIF3B EIF3D EIF3F EIF3G EIF3H EIF3J EIF3K EIF3L EIF3M EIF4A1 EIF4A2 EIF4A3 EIF4B EIF4E1B EIF4E3 EIF4EBP1 EIF4EBP2 EIF4EBP3 EIF4ENIF1 EIF4G1 EIF4G2 EIF4G3 EIF4H EIF5
EIF5A EIF5A2 EIF5B EIF6 EIPR1 ELAC1 ELAC2 ELANE ELAPOR1 ELAPOR2 ELAVL1 ELAVL3 ELF1 ELF2 ELF3 ELF4 ELFN2 ELK1 ELK3 ELK4 ELL2 ELL3 ELMO1 ELMO2 ELMO3
ELMOD1 ELMOD2 ELMOD3 ELN ELOB ELOC ELOF1 ELOVL1 ELOVL3 ELOVL4 ELOVL5 ELOVL6 ELP1 ELP2 ELP3 ELP5 ELP6 EMB EMC1 EMC10 EMC2 EMC3 EMC4 EMC6 EMC7
EMC8 EMC9 EMD EME1 EME2 EMG1 EMID1 EMILIN1 EMILIN2 EMILIN3 EML1 EML2 EML3 EML4 EML5 EML6 EMP2 EMP3 EMSY EMX1 EMX2 EN2 ENAH ENC1 ENDOD1
ENDOG ENDOV ENG ENHO ENKD1 ENKUR ENO1 ENO3 ENO4 ENOPH1 ENOSF1 ENOX1 ENPP1 ENPP2 ENPP3 ENPP4 ENSA ENTHD1 ENTPD1 ENTPD2 ENTPD4 ENTPD5 ENTPD6 ENTPD7 ENTR1
ENTREP1 ENTREP2 ENTREP3 ENY2 EOGT EOLA1 EOLA2 EOMES EP300 EP400 EP400P1 EPAS1 EPB41 EPB41L1 EPB41L2 EPB41L3 EPB41L4A EPB41L4B EPB41L5 EPB42 EPC1 EPC2 EPCAM EPDR1 EPG5
EPHA1 EPHA10 EPHA2 EPHA3 EPHA4 EPHA5 EPHA6 EPHA8 EPHB1 EPHB2 EPHB3 EPHB4 EPHB6 EPHX1 EPHX3 EPHX4 EPM2A EPM2AIP1 EPN1 EPN3 EPO EPOP EPOR EPPK1 EPRS1
EPS15 EPS15L1 EPS8 EPS8L1 EPS8L2 EPSTI1 ERAL1 ERAP1 ERAP2 ERBB2 ERBB3 ERBB4 ERBIN ERC1 ERC2 ERCC1 ERCC3 ERCC4 ERCC6 ERCC6L2 ERCC8 EREG ERF ERFE ERFL
ERG ERG28 ERGIC1 ERGIC2 ERGIC3 ERH ERI1 ERI2 ERICH1 ERICH2 ERICH5 ERICH6 ERICH6B ERLEC1 ERLIN1 ERLIN2 ERMAP ERMARD ERMN ERMP1 ERN1 ERO1A ERO1B ERP29 ERP44
ERRFI1 ERVK3-1 ERVMER34-1 ESAM ESCO1 ESCO2 ESD ESF1 ESPL1 ESPN ESPNL ESR1 ESR2 ESRP1 ESRP2 ESRRA ESRRB ESS2 ESYT1 ESYT2 ESYT3 ETAA1 ETF1 ETFA ETFB
ETFDH ETFRF1 ETHE1 ETNK1 ETNK2 ETNPPL ETS1 ETS2 ETV2 ETV3 ETV4 ETV5 ETV6 ETV7 EVA1A EVA1B EVC EVC2 EVI2A EVL EVX1 EVX2 EWSR1 EXD1 EXD2
EXD3 EXO1 EXO5 EXOC1 EXOC1L EXOC2 EXOC3 EXOC3L4 EXOC4 EXOC5 EXOC6B EXOC7 EXOC8 EXOG EXOSC1 EXOSC10 EXOSC3 EXOSC4 EXOSC5 EXOSC6 EXOSC7 EXOSC8 EXOSC9 EXPH5 EXT1
EXT2 EXTL1 EXTL2 EXTL3 EYA1 EYA2 EYA3 EZH2 EZR F11R F12 F13A1 F2R F2RL1 F2RL2 F2RL3 F3 F5 F7 FAABTP FAAH FAAP100 FAAP20 FAAP24 FABP12
FADD FADS1 FADS2 FADS3 FADS6 FAF1 FAF2 FAH FAHD1 FAHD2A FAIM FAM107B FAM110A FAM110B FAM110C FAM111A FAM111B FAM114A1 FAM114A2 FAM117A FAM117B FAM120A FAM120A2P FAM120AOS FAM120B
FAM120C FAM124A FAM131A FAM131B FAM131C FAM133B FAM13A FAM13B FAM13C FAM149A FAM149B1 FAM151A FAM151B FAM153B FAM161A FAM161B FAM162A FAM162B FAM163A FAM167A FAM167B FAM168A FAM168B FAM169A FAM171B
FAM174A FAM174B FAM174C FAM177A1 FAM177B FAM181B FAM184B FAM185A FAM187A FAM193A FAM193B FAM194C FAM199X FAM204A FAM20A FAM20B FAM216A FAM217B FAM218A FAM219A FAM220A FAM227A FAM227B FAM228B FAM229B
FAM234A FAM237A FAM241A FAM24B FAM32A FAM3C FAM43A FAM43B FAM47E FAM50B FAM53A FAM53C FAM76A FAM76B FAM78A FAM78B FAM81A FAM89A FAM89B FAM8A1 FAM91A1 FAN1 FANCA FANCB FANCC
FANCD2 FANCE FANCG FANCI FANCL FANCM FANK1 FAP FAR1 FARP1 FARP2 FARS2 FARSB FAS FASN FASTK FASTKD1 FASTKD2 FASTKD3 FASTKD4 FASTKD5 FAT1 FAT2 FAT3 FAT4
FAU FAXC FBF1 FBH1 FBL FBLL1 FBLN1 FBLN5 FBLN7 FBN1 FBN2 FBN3 FBRS FBRSL1 FBXL12 FBXL13 FBXL14 FBXL15 FBXL16 FBXL17 FBXL18 FBXL19 FBXL20 FBXL22 FBXL3
FBXL4 FBXL5 FBXL6 FBXL7 FBXL8 FBXL9P FBXO10 FBXO11 FBXO15 FBXO16 FBXO17 FBXO2 FBXO21 FBXO22 FBXO24 FBXO25 FBXO27 FBXO28 FBXO3 FBXO30 FBXO31 FBXO32 FBXO33 FBXO34 FBXO36
FBXO38 FBXO39 FBXO4 FBXO41 FBXO42 FBXO43 FBXO44 FBXO45 FBXO46 FBXO47 FBXO48 FBXO5 FBXO6 FBXO7 FBXO8 FBXO9 FBXW11 FBXW2 FBXW4 FBXW5 FBXW7 FBXW8 FBXW9 FCAMR FCER2
FCF1 FCGR2A FCGRT FCHO1 FCHO2 FCHSD1 FCHSD2 FCMR FCRL1 FCRL3 FCRL4 FCRL6 FCRLA FCRLB FCSK FDFT1 FDPS FDX1 FDX2 FDXACB1 FDXR FEM1A FEM1B FEM1C FEN1
FER FER1L6 FERMT1 FERMT2 FERMT3 FERRY3 FEV FEZ1 FEZ2 FEZF1 FFAR1 FFAR2 FFAR4 FGD2 FGD3 FGD4 FGD5 FGD6 FGF1 FGF10 FGF11 FGF17 FGF18 FGF19 FGF2
FGF20 FGF22 FGF4 FGF5 FGF8 FGF9 FGFR1 FGFR1OP2 FGFR2 FGFRL1 FGGY FGL2 FGR FH FHAD1 FHIP1A FHIP1B FHIP2A FHIP2B FHIT FHL2 FHOD1 FHOD3 FIBCD1 FIBP
FICD FIG4 FIGLA FIGN FIGNL1 FILIP1 FILIP1L FIMP1 FIP1L1 FIRRM FIS1 FITM2 FIZ1 FJX1 FKBP10 FKBP11 FKBP14 FKBP15 FKBP1A FKBP2 FKBP3 FKBP4 FKBP5 FKBP6 FKBP7
FKBP8 FKBP9 FKRP FKSG49 FKTN FLACC1 FLAD1 FLCN FLI1 FLII FLNB FLNC FLOT1 FLOT2 FLRT2 FLT1 FLT3 FLT3LG FLT4 FLVCR1 FLVCR2 FLYWCH1 FLYWCH2 FMC1 FMNL1
FMNL2 FMO1 FMO5 FMR1 FN1 FN3KRP FNBP1 FNBP1L FNBP4 FNDC1 FNDC10 FNDC11 FNDC3A FNDC3B FNDC5 FNDC8 FNIP1 FNTA FNTB FOCAD FOLR1 FOLR2 FOLR3 FOS FOSB
FOSL1 FOSL2 FOXA1 FOXA3 FOXB1 FOXC1 FOXC2 FOXD1 FOXD2 FOXD3 FOXE3 FOXF1 FOXF2 FOXG1 FOXH1 FOXI1 FOXI3 FOXJ1 FOXJ2 FOXK2 FOXL1 FOXL2 FOXL2NB FOXL3 FOXM1
FOXN1 FOXN2 FOXN3 FOXN4 FOXO1 FOXO3 FOXP1 FOXP2 FOXP4 FOXQ1 FOXRED1 FPGS FPGT FRA10AC1 FRAS1 FRAT1 FRAT2 FREM1 FREM2 FREM3 FRG1 FRMD1 FRMD3 FRMD4A FRMD4B
FRMD5 FRMD6 FRMD8 FRMPD1 FRMPD2 FRRS1 FRS2 FRS3 FRYL FRZB FSAF1 FSCN1 FSCN2 FSCN3 FSD1 FSD1L FSD2 FSIP1 FSIP2 FST FSTL1 FSTL3 FSTL4 FTCD FTCDNL1
FTH1 FTL FTO FTSJ3 FUBP1 FUBP3 FUCA1 FUCA2 FUNDC1 FUNDC2 FURIN FUS FUT2 FUT3 FUT4 FUT6 FUT7 FUT8 FUZ FXN FXR2 FXYD2 FXYD5 FXYD6 FXYD7
FYCO1 FYN FYRD1 FYTTD1 FZD1 FZD10 FZD2 FZD3 FZD4 FZD5 FZD7 FZD8 FZD9 FZR1 G0S2 G2E3 G3BP1 G3BP2 G6PC3 G6PD GAA GAB1 GAB2 GABARAP GABARAPL1
GABARAPL2 GABBR1 GABBR2 GABPA GABPB1 GABPB2 GABRA2 GABRA6 GABRB1 GABRB3 GABRD GABRG3 GABRP GAD1 GAD2 GADD45A GADD45B GADD45G GADL1 GAK GAL GAL3ST1 GAL3ST4 GALC GALE
GALK1 GALK2 GALM GALNS GALNT1 GALNT10 GALNT11 GALNT12 GALNT13 GALNT14 GALNT16 GALNT17 GALNT18 GALNT2 GALNT3 GALNT4 GALNT5 GALNT6 GALNT7 GALNT9 GALP GALR1 GALR2 GALT GAMT
GAN GANC GAPDH GAPDHS GAPVD1 GAR1 GAREM1 GAREM2 GARIN2 GARIN3 GARIN5A GARIN6 GARNL3 GARRE1 GARS1 GART GAS1 GAS2 GAS2L3 GAS6 GAS7 GASK1A GAST GATA2 GATA3
GATA4 GATA5 GATA6 GATAD1 GATAD2A GATAD2B GATB GATC GATD1 GATM GBA1 GBA2 GBF1 GBGT1 GBP4 GBP5 GBX1 GCA GCAT GCC1 GCDH GCFC2 GCGR GCH1 GCHFR
GCKR GCLC GCLM GCM2 GCN1 GCNT1 GCNT2 GCNT7 GCSAM GCSAML GDA GDAP1 GDAP2 GDE1 GDF1 GDF11 GDF15 GDF5 GDF7 GDF9 GDI2 GDNF GDPD1 GDPD4 GDPD5
GDPGP1 GEM GEMIN2 GEMIN4 GEMIN5 GEMIN6 GEMIN7 GEMIN8 GEN1 GET1 GET3 GET4 GFAP GFER GFI1 GFI1B GFM1 GFM2 GFOD1 GFOD2 GFPT1 GFPT2 GFRA1 GFRA2 GFUS
GFY GGA1 GGA3 GGACT GGCT GGCX GGH GGNBP2 GGPS1 GGT1 GGT2P GGT5 GGT6 GGT7 GH1 GHDC GHITM GHR GHRHR GHRL GHSR GID4 GID8 GIGYF1 GIGYF2
GIMAP1 GIMAP1-GIMAP5 GIMAP2 GIMAP6 GIMAP8 GIN1 GINM1 GINS1 GINS3 GINS4 GIP GIPC1 GIPC2 GIPR GIT1 GIT2 GJA3 GJA4 GJA5 GJB2 GJB6 GJC1 GJD2 GK GK5
GKAP1 GKN2 GLA GLB1 GLB1L GLB1L3 GLCCI1 GLCE GLDC GLDN GLE1 GLG1 GLI1 GLI2 GLI3 GLI4 GLIPR1 GLIPR1L1 GLIPR2 GLIS1 GLIS2 GLIS3 GLMN GLMP GLO1
GLOD4 GLP1R GLP2R GLRA2 GLRX GLRX2 GLRX3 GLRX5 GLS GLS2 GLT1D1 GLT8D1 GLT8D2 GLTP GLUD1 GLUL GLYATL1 GLYATL2 GLYCTK GM2A GMCL1 GMDS GMEB1 GMEB2 GMFB
GMFG GMIP GMNN GMPPA GMPPB GMPR GMPR2 GMPS GNA11 GNA12 GNA13 GNA14 GNA15 GNAI2 GNAI3 GNAL GNAO1 GNAQ GNAS GNAT2 GNAZ GNB1 GNB1L GNB2 GNB3
GNB4 GNB5 GNE GNG10 GNG11 GNG12 GNG2 GNG3 GNG4 GNG5 GNG7 GNGT2 GNL1 GNL3 GNL3L GNLY GNPAT GNPDA1 GNPDA2 GNPNAT1 GNPTAB GNS GOLGA1 GOLGA2 GOLGA3
GOLGA4 GOLGA5 GOLGA7 GOLGA7B GOLGA8A GOLGA8B GOLGB1 GOLIM4 GOLM1 GOLM2 GOLPH3 GOLPH3L GOLT1A GOLT1B GON4L GON7 GOPC GORAB GORASP1 GORASP2 GOSR1 GOSR2 GOT1 GOT2 GP1BA
GP5 GP6 GPA33 GPALPP1 GPAM GPANK1 GPAT3 GPAT4 GPATCH1 GPATCH11 GPATCH2L GPATCH3 GPATCH4 GPATCH8 GPBAR1 GPBP1 GPBP1L1 GPC1 GPC2 GPC4 GPC5 GPCPD1 GPD2 GPER1 GPHB5
GPHN GPHRA GPHRB GPLD1 GPN1 GPN2 GPN3 GPNMB GPR101 GPR107 GPR108 GPR12 GPR132 GPR135 GPR137 GPR137B GPR137C GPR139 GPR141 GPR143 GPR146 GPR148 GPR15 GPR150 GPR155
GPR156 GPR157 GPR15LG GPR160 GPR161 GPR162 GPR17 GPR171 GPR174 GPR176 GPR18 GPR180 GPR183 GPR19 GPR21 GPR27 GPR3 GPR35 GPR37 GPR37L1 GPR39 GPR55 GPR63 GPR68 GPR75
GPR78 GPR83 GPR84 GPR87 GPR88 GPRASP2 GPRC5A GPRC5B GPRC5C GPRIN1 GPRIN2 GPRIN3 GPS1 GPS2 GPSM3 GPT GPT2 GPX1 GPX4 GPX7 GRAMD1A GRAMD1B GRAMD1C GRAMD2A GRAMD2B
GRAP2 GRB10 GRB2 GRB7 GREB1 GREB1L GREM1 GRHL1 GRHL2 GRHL3 GRHPR GRIA1 GRIA4 GRID1 GRID2 GRIFIN GRIK3 GRIK4 GRIN1 GRIN2A GRIN2B GRIN2C GRIN2D GRIN3A GRIN3B
GRIP1 GRIPAP1 GRK1 GRK2 GRK3 GRK4 GRK5 GRK6 GRM4 GRM6 GRM8 GRN GRPEL1 GRPEL2 GRSF1 GRWD1 GSAP GSC2 GSDMA GSDMB GSDMD GSDME GSE1 GSG1L GSG1L2
GSK3A GSK3B GSKIP GSN GSPT1 GSPT2 GSR GSS GSTA4 GSTCD GSTK1 GSTM1 GSTM2 GSTM4 GSTO1 GSTO2 GSTP1 GSTT4 GSTZ1 GSX1 GSX2 GTF2A1 GTF2A2 GTF2B GTF2E1
GTF2E2 GTF2F1 GTF2F2 GTF2H1 GTF2H2C GTF2H3 GTF2H4 GTF2H5 GTF2I GTF2IRD1 GTF3C1 GTF3C2 GTF3C3 GTF3C4 GTF3C6 GTPBP1 GTPBP10 GTPBP2 GTPBP3 GTPBP4 GTPBP6 GTPBP8 GTSE1 GTSF1 GUCA1A
GUCD1 GUCY1A2 GUCY2D GUF1 GUK1 GULP1 GUSB GVQW3 GXYLT1 GXYLT2 GYG1 GYPC GYS1 GZF1 H1-0 H1-1 H1-10 H1-2 H1-3 H1-4 H1-5 H2AC11 H2AC12 H2AC14 H2AC18
H2AC20 H2AC21 H2AC25 H2AC4 H2AC6 H2AC7 H2AJ H2AX H2AZ1 H2AZ2 H2BC1 H2BC11 H2BC12 H2BC13 H2BC14 H2BC15 H2BC17 H2BC18 H2BC21 H2BC26 H2BC3 H2BC4 H2BC5 H2BC9 H3-3A
H3C1 H4C1 H6PD HAAO HACD1 HACD2 HACD3 HACD4 HACE1 HACL1 HACL2 HADH HADHA HADHB HAGH HAGHL HAL HAMP HAND1 HAND2 HAP1 HAPLN1 HAPLN2 HAPSTR1 HARBI1
HARS2 HAS3 HASPIN HAT1 HAUS1 HAUS2 HAUS3 HAUS4 HAUS5 HAUS6 HAUS8 HAVCR2 HAX1 HBA1 HBB HBEGF HBP1 HBQ1 HBS1L HCAR1 HCCS HCFC1 HCFC1R1 HCFC2 HCK
HCLS1 HCN1 HCN2 HCN3 HCN4 HCRTR1 HCST HDAC1 HDAC10 HDAC11 HDAC3 HDAC4 HDAC5 HDAC6 HDAC7 HDAC9 HDDC2 HDDC3 HDGF HDGFL3 HDHD2 HDHD3 HDIP1 HDLBP HDX
HEATR1 HEATR4 HEATR5A HEATR5B HEATR6 HEBP1 HEBP2 HECA HECTD1 HECTD2 HECTD3 HECTD4 HECW1 HECW2 HEG1 HELB HELLS HELQ HELZ HELZ2 HEMK1 HEMK2 HENMT1 HEPACAM HEPH
HEPHL1 HERC1 HERC2 HERC3 HERC4 HERC5 HERC6 HERPUD1 HERPUD2 HES1 HES3 HES4 HES5 HES7 HESX1 HEXA HEXB HEXD HEXIM1 HEXIM2 HEY1 HEY2 HEYL HFE HFM1
HGF HGH1 HGS HGSNAT HHAT HHEX HHIP HHLA2 HIBADH HIBCH HIC1 HID1 HIF1A HIF1AN HIF3A HIGD1A HIGD1C HIGD2A HIGD2B HIKESHI HILPDA HINFP HINT2 HINT3 HIP1
HIP1R HIPK1 HIPK2 HIRA HIVEP1 HIVEP2 HIVEP3 HJURP HJV HK2 HKDC1 HLA-A HLA-B HLA-C HLA-DMA HLA-DMB HLA-DOA HLA-DPA1 HLA-DPB1 HLA-DQA1 HLA-DRA HLA-DRB1 HLA-F HLCS HLF
HLTF HLX HM13 HMBOX1 HMBS HMCES HMCN1 HMCN2 HMG20A HMG20B HMGA1 HMGA2 HMGB1 HMGB2 HMGB3 HMGCL HMGCLL1 HMGCR HMGCS1 HMGN1 HMGN2 HMGN4 HMGN5 HMGXB3 HMGXB4
HMHB1 HMMR HMOX2 HMSD HMX1 HMX2 HMX3 HNF1B HNF4G HNMT HNRNPA0 HNRNPA1 HNRNPA2B1 HNRNPA3 HNRNPAB HNRNPC HNRNPD HNRNPDL HNRNPF HNRNPH1 HNRNPH2 HNRNPH3 HNRNPK HNRNPL HNRNPLL
HNRNPM HNRNPR HNRNPU HNRNPUL1 HNRNPUL2 HNRNPUL2-BSCL2 HOATZ HOGA1 HOMER1 HOMER2 HOMEZ HOOK2 HOOK3 HOPX HORMAD1 HORMAD2 HOXA1 HOXA10 HOXA11 HOXA13 HOXA2 HOXA3 HOXA6 HOXA7 HOXA9
HOXB2 HOXB4 HOXB5 HOXB7 HOXB9 HOXC10 HOXC13 HOXC4 HOXC5 HOXC6 HOXC9 HOXD1 HOXD10 HOXD12 HOXD13 HOXD3 HOXD4 HOXD8 HOXD9 HP HP1BP3 HPCA HPCAL1 HPCAL4 HPDL
HPF1 HPN HPRT1 HPS1 HPS3 HPS4 HPS5 HPS6 HPSE HPSE2 HPX HR HRAS HRC HRCT1 HRH1 HRK HROB HS1BP3 HS2ST1 HS3ST1 HS3ST3B1 HS3ST4 HS3ST5 HS3ST6
HS6ST3 HSBP1 HSBP1L1 HSCB HSD11B1 HSD11B1L HSD11B2 HSD17B1 HSD17B11 HSD17B12 HSD17B14 HSD17B2 HSD17B3 HSD17B6 HSD17B7 HSD17B8 HSD3B7 HSDL1 HSDL2 HSF1 HSF2BP HSF4 HSH2D HSP90AA1 HSP90AB1
HSP90B1 HSPA13 HSPA14 HSPA1A HSPA1B HSPA1L HSPA4 HSPA4L HSPA5 HSPA6 HSPA8 HSPA9 HSPB1 HSPB6 HSPBAP1 HSPBP1 HSPD1 HSPE1 HSPE1-MOB4 HTATSF1 HTD2 HTR1B HTR3A HTR3B HTR4
HTR5A HTR6 HTR7 HTRA1 HTRA2 HTT HUNK HUS1 HUWE1 HVCN1 HYAL3 HYCC1 HYCC2 HYDIN HYI HYKK HYLS1 HYOU1 HYPK IAH1 IARS1 IBA57 IBTK ICA1 ICA1L
ICAM1 ICAM2 ICAM3 ICAM4 ICAM5 ICE2 ID1 ID3 ID4 IDE IDH1 IDH2 IDH3A IDH3B IDI1 IDNK IDUA IER2 IER3 IER3IP1 IER5 IFFO1 IFFO2 IFI16 IFI27
IFI27L1 IFI27L2 IFI30 IFI35 IFI44L IFI6 IFIH1 IFIT1 IFIT3 IFIT5 IFITM1 IFITM2 IFITM3 IFNA14 IFNAR1 IFNAR2 IFNGR1 IFNGR2 IFNL4 IFNLR1 IFRD1 IFT122 IFT140 IFT172 IFT20
IFT25 IFT27 IFT38 IFT46 IFT52 IFT54 IFT56 IFT57 IFT70A IFT70B IFT74 IFT80 IFT81 IFT88 IFTAP IGBP1 IGDCC3 IGDCC4 IGF1 IGF1R IGF2 IGF2BP1 IGF2BP2 IGF2BP3 IGF2R
IGFBP1 IGFBP2 IGFBP3 IGFBP4 IGFBP5 IGFBP6 IGFBP7 IGFBPL1 IGFL4 IGFLR1 IGHA2 IGHD3-10 IGHD3-9 IGHD5-12 IGHD6-13 IGHD6-19 IGHMBP2 IGHV1-24 IGHV1-58 IGHV2-26 IGHV3-16 IGHV3-21 IGHV3-23 IGHV3-35 IGHV3-48
IGHV3-72 IGHV3-73 IGKV1D-43 IGKV2D-40 IGKV4-1 IGLJ3 IGLJ4 IGLJ5 IGLL1 IGLV10-54 IGLV11-55 IGLV2-23 IGLV3-12 IGLV3-19 IGLV3-21 IGLV3-25 IGLV3-32 IGLV4-69 IGLV6-57 IGLV7-46 IGLV8-61 IGSF10 IGSF11 IGSF23 IGSF6
IGSF8 IGSF9B IHH IK IKBIP IKBKB IKBKE IKZF1 IKZF2 IKZF3 IKZF4 IKZF5 IL10 IL10RA IL10RB IL11 IL12A IL12B IL12RB1 IL12RB2 IL13RA1 IL15 IL15RA IL16 IL17A
IL17C IL17D IL17RA IL17RB IL17RC IL17RD IL17RE IL18 IL18BP IL18R1 IL19 IL1B IL1RAP IL20RA IL21 IL21R IL23A IL23R IL24 IL27 IL27RA IL2RA IL2RB IL2RG IL31RA
IL32 IL3RA IL40 IL4I1 IL4R IL5 IL5RA IL6 IL6R IL6ST IL7 IL7R ILDR1 ILDR2 ILF2 ILF3 ILK ILKAP ILRUN IMMP1L IMMP2L IMMT IMP3 IMP4 IMPA1
IMPA2 IMPDH1 IMPDH2 INA INAFM1 INAFM2 INAVA INCA1 INCENP INF2 ING1 ING2 ING3 ING4 ING5 INHBA INHBB INHBE INIP INKA1 INKA2 INO80 INO80B INO80B-WBP1 INO80C
INO80D INO80E INPP1 INPP4A INPP4B INPP5A INPP5B INPP5D INPP5F INPP5K INPPL1 INSIG1 INSIG2 INSL5 INSM1 INSM2 INSR INSRR INSYN1 INSYN2A INTS1 INTS10 INTS11 INTS12 INTS13
INTS14 INTS15 INTS2 INTS3 INTS4 INTS5 INTS6 INTS6L INTS7 INTS8 INTS9 INTU INVS IP6K1 IPCEF1 IPMK IPO11 IPO13 IPO4 IPO5 IPO7 IPO8 IPO9 IPPK IQANK1
IQCB1 IQCE IQCF1 IQCF2 IQCH IQCN IQGAP1 IQGAP2 IQGAP3 IQSEC1 IQSEC2 IQUB IRAG2 IRAK1 IRAK1BP1 IRAK2 IRAK3 IRAK4 IRF1 IRF2 IRF2BP1 IRF2BP2 IRF2BPL IRF3 IRF4
IRF5 IRF6 IRF7 IRF8 IRF9 IRGQ IRS1 IRS4 IRX1 IRX2-DT IRX4 IRX5 ISCA1 ISCA2 ISCU ISG15 ISG20 ISG20L2 ISL2 ISLR ISLR2 ISM1 ISM2 ISOC1 ISOC2
IST1 ISX ISY1 ISYNA1 ITCH ITFG1 ITFG2 ITGA1 ITGA10 ITGA2 ITGA2B ITGA3 ITGA4 ITGA5 ITGA7 ITGA8 ITGA9 ITGAE ITGAL ITGAM ITGAV ITGAX ITGB1 ITGB1BP1 ITGB2
ITGB3 ITGB3BP ITGB4 ITGB5 ITGB6 ITGB7 ITGB8 ITIH1 ITIH5 ITK ITLN1 ITLN2 ITM2B ITM2C ITPA ITPK1 ITPKA ITPKB ITPKC ITPR1 ITPR2 ITPR3 ITPRID1 ITPRID2 ITPRIP
ITPRIPL1 ITPRIPL2 ITSN1 ITSN2 IVD IVL IVNS1ABP IWS1 IZUMO2 IZUMO4 JADE1 JADE2 JAG1 JAK1 JAK2 JAK3 JAM2 JAM3 JAML JARID2 JAZF1 JDP2 JHY JKAMP JMJD1C
JMJD4 JMJD6 JMJD7 JMJD8 JMY JOSD1 JOSD2 JPH1 JPH4 JPT1 JPT2 JRKL JSRP1 JTB JUN JUNB JUND JUP KALRN KANK2 KANK3 KANSL1 KANSL1L KANSL2 KANSL3
KANTR KARS1 KASH5 KAT14 KAT2A KAT2B KAT5 KAT6A KAT6B KAT7 KAT8 KATNA1 KATNAL1 KATNAL2 KATNB1 KATNBL1 KATNIP KAZALD1 KAZN KBTBD11 KBTBD2 KBTBD3 KBTBD4 KBTBD6 KBTBD7
KBTBD8 KCMF1 KCNA1 KCNA2 KCNA3 KCNA4 KCNA5 KCNA6 KCNA7 KCNAB1 KCNAB2 KCNAB3 KCNB1 KCNB2 KCNC3 KCNC4 KCND1 KCND2 KCND3 KCNE2 KCNF1 KCNG1 KCNG3 KCNH1 KCNH2
KCNH3 KCNH4 KCNH8 KCNIP1 KCNIP2 KCNIP4 KCNJ10 KCNJ11 KCNJ12 KCNJ15 KCNJ2 KCNJ4 KCNJ5 KCNJ6 KCNK1 KCNK10 KCNK12 KCNK13 KCNK15 KCNK17 KCNK2 KCNK3 KCNK4 KCNK5 KCNK6
KCNK7 KCNK9 KCNMA1 KCNMB1 KCNMB2 KCNMB3 KCNMB4 KCNN1 KCNN2 KCNN3 KCNN4 KCNQ2 KCNQ3 KCNQ4 KCNQ5 KCNS3 KCNT1 KCP KCTD1 KCTD10 KCTD11 KCTD12 KCTD13 KCTD14 KCTD15
KCTD16 KCTD17 KCTD19 KCTD2 KCTD20 KCTD21 KCTD3 KCTD4 KCTD5 KCTD6 KCTD7 KCTD8 KCTD9 KDELR1 KDELR2 KDF1 KDM1A KDM1B KDM2A KDM2B KDM3A KDM3B KDM4A KDM4B KDM4C
KDM4D KDM5A KDM5B KDM5C KDM6A KDM6B KDM7A KDM8 KDR KDSR KEAP1 KEL KGD4 KHDC1 KHDC4 KHDRBS1 KHDRBS3 KHK KHNYN KHSRP KIAA0040 KIAA0232 KIAA0319 KIAA0319L KIAA0513
KIAA0586 KIAA0753 KIAA0825 KIAA0930 KIAA1143 KIAA1191 KIAA1217 KIAA1328 KIAA1549 KIAA1549L KIAA1586 KIAA1614 KIAA1671 KIAA1958 KIAA2013 KICS2 KIDINS220 KIF11 KIF12 KIF13A KIF13B KIF14 KIF15 KIF16B KIF18A
KIF18B KIF19 KIF1A KIF1B KIF1C KIF20A KIF20B KIF21B KIF22 KIF23 KIF26A KIF26B KIF27 KIF2A KIF2B KIF2C KIF3A KIF3B KIF3C KIF5B KIF6 KIF7 KIF9 KIFAP3 KIFBP
KIFC1 KIFC2 KIFC3 KIN KIR3DL2 KIR3DX1 KIRREL1 KIRREL2 KIRREL3 KISS1R KITLG KL KLC1 KLC2 KLC3 KLC4 KLF1 KLF10 KLF13 KLF14 KLF15 KLF16 KLF2 KLF3 KLF4
KLF5 KLF6 KLF7 KLHDC1 KLHDC10 KLHDC2 KLHDC3 KLHDC4 KLHDC8A KLHDC8B KLHDC9 KLHL10 KLHL11 KLHL13 KLHL17 KLHL18 KLHL2 KLHL20 KLHL21 KLHL22 KLHL23 KLHL24 KLHL26 KLHL27 KLHL28
KLHL29 KLHL3 KLHL35 KLHL36 KLHL42 KLHL5 KLHL6 KLHL7 KLHL8 KLHL9 KLK10 KLK11 KLK12 KLK2 KLK4 KLK8 KLK9 KLLN KLRC1 KLRG1 KLRG2 KLRK1 KMO KMT2A KMT2B
KMT2C KMT2D KMT2E KMT5A KMT5B KMT5C KNDC1 KNL1 KNOP1 KNTC1 KPNA1 KPNA2 KPNA3 KPNA4 KPNA5 KPNA6 KPNB1 KPRP KPTN KRABD2 KRABD3 KRABD5 KRAS KRCC1 KREMEN1
KREMEN2 KRI1 KRIT1 KRR1 KRT13 KRT14 KRT18 KRT19 KRT222 KRT26 KRT37 KRT40 KRT5 KRT6A KRT7 KRT73 KRT74 KRT76 KRT79 KRT8 KRT86 KRTAP10-1 KRTAP10-12 KRTAP10-6 KRTAP10-9
KRTAP12-1 KRTAP17-1 KRTAP19-1 KRTAP19-3 KRTAP19-4 KRTAP19-5 KRTAP19-7 KRTAP20-1 KRTAP20-2 KRTAP20-4 KRTAP22-1 KRTAP4-16 KRTAP4-9 KRTAP5-10 KRTAP6-1 KRTAP6-2 KRTAP6-3 KRTAP8-1 KRTAP9-8 KRTCAP2 KRTDAP KSR1 KSR2 KTI12 KTN1
KXD1 KYAT1 KYAT3 KYNU L2HGDH L3HYPDH L3MBTL1 L3MBTL2 L3MBTL3 L3MBTL4 LACC1 LACTB LACTB2 LAD1 LAG3 LAGE3 LAIR1 LAIR2 LAMA1 LAMA2 LAMA3 LAMA5 LAMB1 LAMB3 LAMB4
LAMC1 LAMC2 LAMC3 LAMP1 LAMP3 LAMTOR1 LAMTOR2 LAMTOR4 LAMTOR5 LANCL2 LAP3 LAPTM4A LAPTM5 LARGE1 LARGE2 LARP1 LARP1B LARP4 LARP6 LARP7 LARS1 LARS2 LAS1L LASP1 LAT
LAT2 LATS1 LATS2 LAX1 LAYN LBH LBHD1 LBX1 LBX2 LCA5 LCA5L LCE1B LCE1F LCE2A LCE2B LCE2C LCE2D LCE3A LCE3D LCE4A LCE5A LCE6A LCK LCLAT1 LCMT1
LCMT2 LCN1 LCN10 LCN15 LCN2 LCN6 LCN8 LCN9 LCOR LCORL LCP1 LCP2 LCTL LDAF1 LDAH LDB1 LDHA LDHAL6B LDLR LDLRAD3 LDLRAD4 LDLRAP1 LECT2 LEF1 LEFTY1
LEFTY2 LEKR1 LELP1 LEMD1 LEMD2 LEMD3 LENEP LENG8 LEO1 LEPR LEPROT LEPROTL1 LETM1 LETM2 LETMD1 LFNG LGALS1 LGALS12 LGALS14 LGALS2 LGALS3 LGALS3BP LGALS4 LGALS7 LGALS9
LGALSL LGI2 LGI3 LGI4 LGMN LGR4 LGR5 LGR6 LHB LHFPL1 LHFPL2 LHFPL3 LHFPL4 LHFPL5 LHFPL6 LHPP LHX1 LHX2 LHX3 LHX4 LHX5 LHX6 LHX9 LIAS LIAT1
LIF LIFR LIG1 LIG3 LIG4 LILRA2 LILRA4 LILRB1 LILRB2 LILRB3 LILRB4 LIM2 LIMA1 LIMCH1 LIMD1 LIMD2 LIME1 LIMK2 LIMS1 LIMS2 LIN28A LIN28B LIN52 LIN54 LIN7A
LIN7C LIN9 LINC02693 LINC02694 LINC02881 LINC02898 LINC02961 LINC03042 LINGO1 LINS1 LIPA LIPC LIPE LIPG LIPH LIPT1 LIPT2 LITAF LITAFD LKAAEAR1 LLGL2 LLPH LMAN1 LMAN1L LMAN2
LMBR1 LMBR1L LMBRD2 LMCD1 LMF1 LMNA LMNB1 LMNB2 LMNTD1 LMNTD2 LMO1 LMO2 LMO4 LMO7 LMO7DN LMOD1 LMOD2 LMTK1 LMTK2 LMTK3 LMX1A LMX1B LNP1 LNPEP LNPK
LNX1 LNX2 LOC102723971 LOC112694756 LOC114841037 LOC400499 LOC441493 LOC645967 LONP1 LONP2 LONRF1 LONRF2 LONRF3 LORICRIN LOX LOXHD1 LOXL2 LOXL3 LPAR1 LPAR2 LPAR3 LPAR6 LPCAT1 LPCAT3 LPCAT4
LPGAT1 LPIN1 LPIN3 LPP LPXN LRAT LRATD1 LRATD2 LRBA LRCH1 LRCH3 LRCH4 LRCOL1 LRFN4 LRFN5 LRIF1 LRIG1 LRIG2 LRIG3 LRMDA LRP1 LRP10 LRP12 LRP1B LRP2
LRP2BP LRP3 LRP4 LRP5 LRP5L LRP6 LRP8 LRPAP1 LRPPRC LRR1 LRRC10B LRRC14 LRRC14B LRRC18 LRRC20 LRRC23 LRRC25 LRRC27 LRRC28 LRRC32 LRRC34 LRRC36 LRRC37B LRRC3B LRRC3C
LRRC4 LRRC40 LRRC41 LRRC42 LRRC43 LRRC45 LRRC46 LRRC47 LRRC49 LRRC4B LRRC4C LRRC52 LRRC56 LRRC57 LRRC58 LRRC59 LRRC61 LRRC63 LRRC7 LRRC71 LRRC72 LRRC74B LRRC75A LRRC8A LRRC8B
LRRC8C LRRC8D LRRC8E LRRC9 LRRCC1 LRRD1 LRRFIP1 LRRFIP2 LRRIQ3 LRRK1 LRRK2 LRRN1 LRRN2 LRRN4 LRRN4CL LRSAM1 LRTM2 LRTOMT LRWD1 LSAMP LSG1 LSM1 LSM10 LSM11 LSM12
LSM14A LSM14B LSM2 LSM3 LSM4 LSM5 LSM6 LSP1 LSR LSS LST1 LTA LTA4H LTAP1 LTB LTB4R LTB4R2 LTBP1 LTBP2 LTBP3 LTBP4 LTBR LTC4S LTK LTN1
LTO1 LTV1 LUC7L LUC7L2 LUC7L3 LUM LURAP1 LURAP1L LUZP1 LVRN LXN LY6E LY6G5C LY6K LY75 LY86 LY9 LYAR LYG2 LYL1 LYLDT1 LYN LYPD3 LYPD5 LYPD6
LYPD6B LYPLA1 LYPLA2 LYPLAL1 LYRM1 LYRM2 LYRM4 LYRM7 LYRM9 LYSET LYSMD1 LYSMD2 LYSMD3 LYST LYVE1 LZIC LZTFL1 LZTR1 LZTS2 LZTS3 M1AP M6PR MAB21L1 MAB21L3 MACC1
MACF1 MACIR MACROD1 MACROD2 MACROH2A1 MACROH2A2 MAD1L1 MAD2L1 MAD2L1BP MAD2L2 MADCAM1 MADD MAEA MAEL MAF MAF1 MAFA MAFB MAFF MAFG MAFK MAGEF1 MAGEH1 MAGI1 MAGI2
MAGI3 MAGIX MAGOHB MAIP1 MAJIN MAK MAK16 MAL2 MALT1 MAMDC4 MAML1 MAML2 MAML3 MAMLD1 MAMSTR MAN1A1 MAN1A2 MAN1B1 MAN1C1 MAN2A1 MAN2A2 MAN2B1 MAN2B2 MAN2C1 MANBA
MANBAL MANEA MANEAL MANSC1 MAP1B MAP1LC3A MAP1LC3B MAP1LC3B2 MAP1S MAP2 MAP2K1 MAP2K2 MAP2K3 MAP2K4 MAP2K5 MAP2K6 MAP2K7 MAP3K1 MAP3K10 MAP3K11 MAP3K12 MAP3K13 MAP3K14 MAP3K19 MAP3K2
MAP3K20 MAP3K21 MAP3K3 MAP3K4 MAP3K5 MAP3K6 MAP3K7 MAP3K7CL MAP3K8 MAP3K9 MAP4 MAP4K1 MAP4K2 MAP4K3 MAP4K4 MAP4K5 MAP6 MAP7 MAP7D1 MAP9 MAPDA MAPK1 MAPK10 MAPK13 MAPK14
MAPK15 MAPK1IP1L MAPK3 MAPK4 MAPK6 MAPK8 MAPK8IP1 MAPK8IP2 MAPK8IP3 MAPK9 MAPKAP1 MAPKAPK2 MAPKAPK3 MAPKAPK5 MAPKBP1 MAPRE1 MAPRE2 MAPRE3 MAPT MARCHF1 MARCHF10 MARCHF2 MARCHF3 MARCHF4 MARCHF5
MARCHF6 MARCHF7 MARCHF8 MARCHF9 MARCKS MARCKSL1 MARCOL MARF1 MARK1 MARK2 MARK3 MARK4 MARS1 MARS2 MARVELD1 MARVELD2 MARVELD3 MAS1 MAS1L MASP1 MASP2 MAST1 MAST2 MAST4 MASTL
MAT2A MAT2B MATCAP1 MATCAP2 MATK MATN1 MATN2 MATN3 MATN4 MATR3 MAU2 MAVS MAX MAZ MB21D2 MBD1 MBD2 MBD3 MBD3L1 MBD4 MBD5 MBD6 MBIP MBLAC1 MBLAC2
MBNL1 MBNL2 MBNL3 MBOAT1 MBOAT7 MBP MBTD1 MBTPS1 MBTPS2 MC1R MC5R MCAM MCAT MCC MCCC1 MCCC2 MCEE MCEMP1 MCF2L MCF2L2 MCFD2 MCIDAS MCL1 MCM10 MCM3
MCM3AP MCM4 MCM5 MCM6 MCM7 MCM8 MCM9 MCMBP MCMDC2 MCOLN1 MCOLN2 MCOLN3 MCPH1 MCRIP1 MCRIP2 MCRS1 MCTP1 MCTP2 MCU MCUB MCUR1 MDC1 MDFI MDFIC MDGA1
MDGA2 MDH1 MDH1B MDH2 MDK MDM2 MDM4 MDN1 MDP1 MDS2 ME1 ME2 ME3 MEAF6 MECOM MECR MED1 MED10 MED11 MED12 MED12L MED13 MED13L MED14 MED15
MED16 MED17 MED18 MED19 MED20 MED21 MED22 MED23 MED24 MED26 MED27 MED28 MED29 MED30 MED31 MED4 MED6 MED8 MED9 MEF2A MEF2B MEF2C MEF2D MEGF10 MEGF11
MEGF8 MEGF9 MEI1 MEIG1 MEIOC MEIOSIN MEIS1 MEIS2 MEIS3 MELK MELTF MEMO1 MEN1 MEOX1 MEOX2 MEPCE MERTK MESD MESP2 MEST METAP1 METAP2 METRNL METTL1 METTL13
METTL15 METTL16 METTL18 METTL21A METTL22 METTL23 METTL24 METTL25 METTL25B METTL26 METTL27 METTL2A METTL2B METTL3 METTL4 METTL5 METTL8 METTL9 MEX3A MEX3B MEX3C MFAP1 MFAP3 MFAP4 MFF
MFGE8 MFHAS1 MFN1 MFNG MFRP MFSD1 MFSD11 MFSD12 MFSD2A MFSD2B MFSD6 MGA MGAM MGARP MGAT1 MGAT2 MGAT3 MGAT4A MGAT4B MGAT4C MGAT4D MGAT5 MGAT5B MGLL MGME1
MGRN1 MGST1 MGST2 MGST3 MIA MIA-RAB4B MIA2 MIA3 MIB1 MICAL1 MICAL2 MICAL3 MICALL1 MICALL2 MICB MICOS10 MICOS10-NBL1 MICOS13 MICU1 MICU2 MICU3 MID1 MID1IP1 MID2 MIDEAS
MIDN MIEF2 MIEN1 MIER1 MIER2 MIER3 MIF MIF4GD MIGA1 MIGA2 MIIP MILR1 MIMS1 MINAR1 MINDY1 MINDY2 MINDY3 MINK1 MINPP1 MIOS MIP MIPEP MIPOL1 MIR1915HG MIR9-1HG
MIS12 MIS18A MIS18BP1 MISFA MISO1 MISP MISP3 MITD1 MIX23 MIXL1 MKI67 MKKS MKLN1 MKNK1 MKNK2 MKRN1 MKRN2 MKRN2OS MKS1 MKX MLC1 MLEC MLF1 MLF2 MLH1
MLH3 MLIP MLKL MLLT1 MLLT11 MLLT3 MLLT6 MLNR MLPH MLX MLXIP MLXIPL MLYCD MMACHC MMADHC MMD MME MMGT1 MMP11 MMP16 MMP17 MMP2 MMP23B MMP24 MMP24OS
MMP25 MMP28 MMP7 MMP9 MMRN1 MMRN2 MMS19 MMS22L MMUT MN1 MNAT1 MND1 MNDA MNMIP1 MNS1 MNT MNX1 MOAP1 MOB1A MOB1B MOB2 MOB3A MOB3B MOB3C MOB4
MOCOS MOCS2 MOCS3 MOG MOGAT1 MOGAT3 MOGS MOK MON1A MON1B MON2 MORC2 MORC3 MORF4L1 MORF4L2 MORN1 MORN2 MORN4 MORN5 MOS MOSPD1 MOSPD2 MOSPD3 MOV10 MOV10L1
MOXD1 MPC1 MPC2 MPDU1 MPDZ MPEG1 MPG MPHOSPH10 MPHOSPH8 MPHOSPH9 MPI MPLKIP MPND MPP2 MPP3 MPP7 MPPE1 MPPED1 MPPED2 MPRIP MPST MPV17 MPV17L2 MPZ MPZL1
MPZL3 MR1 MRC2 MRE11 MREG MRFAP1 MRGBP MRI1 MRM1 MRM2 MRM3 MRNIP MROH1 MROH2A MROH2B MROH5 MROH6 MROH7 MROH8 MROH9 MRPL1 MRPL10 MRPL11 MRPL12 MRPL13
